Organism: Homo sapiens
Source: Harmonizome dataset GeneRIF Biological Term Annotations
Set type: biological term
Association: gene-biological term associations from literature-supported statements describing functions of genes
Measurement: association by literature curation

Genes (7):
- ITGB1 (integrin subunit beta 1)
- AHDC1 (AT-hook DNA binding motif containing 1)
- FOXP2 (forkhead box P2)
- UBE3A (ubiquitin protein ligase E3A)
- PROM1 (prominin 1)
- PCNA (proliferating cell nuclear antigen)
- SETBP1 (SET binding protein 1)

Gene set: expressive
